CH157MN
Homo sapiens, Harmonizome dataset Achilles Cell Line Gene Essentiality Profiles

cell line derived from central nervous system (Cancer Cell Line Encyclopedia)

Set type: cell line
Association: gene-cell line associations by sensitivity of cell line to gene knockdown
Measurement: relative cell proliferation

Increased fitness (218):
TMEM14A, EEF1D, BBX, ROCK2, MYB, TRPM3, ZNF721, PRDX6, CEBPD, PLPPR3, KAT2A, RGS16, PLOD1, PHF6, PPP1R15B, CSK, MYO18A, DBNL, ZNF793, H2BC14, ATP8A2, MOCS2, STARD8, PDP1, KDM5D,
TCERG1L, MEX3D, HECTD1, BBS1, OR2J2, HRAS, ONECUT1, OR2H1, SMARCA4, LCN15, RAB7A, HNF1A, ARHGAP26, BCL7C, RNF13, RET, ITGA3, ADGRE3, PCDH17, TFCP2L1, PLK3, IL21, GLT8D1, ATP2C1, PPP3CA,
SLC10A5, NLGN4X, UGT1A5, SRM, PAK5, ADAT3, TRIML1, CBX2, PSTPIP2, RBM15, MAP3K4, RASGEF1C, NOTCH1, NAAA, KCNJ2, SERPINA6, ARHGAP20, MRPS16, MUL1, TNFRSF17, BCKDHA, ZNF141, SLC16A14, CYP2A6, HEY2,
S1PR2, DCP1B, OR2T4, TNKS, GRM6, PDE4DIP, GIMAP4, CRNN, CAPN12, GTF3C4, SRPRB, SKA2, PITPNM1, ATP6V0E2, DNAJC16, RPS6KA1, SH3TC1, PHAX, SLC12A2, CDCA8, AP1S2, IL17C, YBX1, SLC6A20, MCHR1,
HOXA4, HS3ST5, NOTCH3, CD248, RICTOR, CIAO1, DIAPH2, ATP6V0D2, TXNDC5, ZNF557, RGL4, EPB41, INTS12, UBE2R2, RASA2, TFAP2A, ZBTB40, OPN1LW, POLR2B, OR2AK2, RNPEP, TANK, MEX3C, ICOS, DRG2,
ALDH7A1, WDR83, ATP5F1EP2, CD59, GJA4, ZNF599, PDE6D, ATP2C2, NSRP1, GRIN2A, IP6K3, FBXO17, TOX2, CBS, XYLT2, RHBDD2, SKIL, NOX4, HARS1, CYP4F22, ST7, CDA, CCL25, CLEC4F, PLA2G3,
MUSK, UGT1A7, TGFB2, CELA1, CNOT4, MOS, AGAP3, H1-7, APOA5, HLA-E, RABIF, RBMS1, INS-IGF2, UBE2J2, ARID1B, PPT1, PLPP1, SPATA8, ELOB, GPR135, H3C11, MRRF, CRLF3, VSX2, ULBP1,
HOXA6, BAZ1A, PFKFB3, MT1F, SIAH3, PFN1, SLC25A33, BDH2, TSC22D3, IFNA17, COX10, PLXNA1, LOC286297, SLC35E1, NDUFA9, LHB, EGFL7, FCGR2C, ATXN3, DHX36, CST11, ARSB, SYT1, EID2, HDAC1,
CASP8, HMGXB4, HNF4G, SLC6A7, RGS17, BRPF3, CES1, IL2RB, CYB561, ARNT, ATP1A3, MYH9, POLA2, B4GALT2, MEN1, GJA1, GALE, MT3

Decreased fitness (170):
GOPC, C1QBP, RHD, POLL, CPQ, PSMD8, TRHR, SLC25A12, CYP11A1, ESX1, ALG1L1P, ABCD2, JAK3, PCDHGB3, ASH2L, OR7E91P, IL1RAP, HSD11B2, GGH, PTBP3, OR7E5P, TULP3, SBNO1, KLHL9, PPP1R3A,
RIOK1, PAX4, SPOCK3, FGD1, POMGNT1, ZNF461, FAT4, ERP44, BRSK1, OR51T1, LOC442028, SCN11A, ASNS, PLPPR1, ALG1, FBXO11, ACRBP, OLFM1, ZNF711, ACACA, ACTR2, IDH1, NRAS, EIF4E, RPP38,
KIF13B, RNF148, CDC42, RPS6KA3, ZFP64, VPREB1, ST3GAL5, PMS2, STX17, ARPC2, IGF2BP1, KIF20A, AKR1C3, GPR160, CLNS1A, MS4A4A, GGPS1, UBA1, CXCR6, CTPS2, ALG8, PREPL, LMNB1, PAQR4, RBBP4,
NCOA4, NOCT, TRPM1, ADCY7, TRIM41, THPO, GK2, MITF, FASN, SLC7A2, POP5, TSPO, TRPM2, EIF3J, OCM, RAB5B, ZNF585A, EPM2A, ABCB1, KRR1, WWTR1, PRP4K, AOC3, TMX3, ACOX3,
PLSCR1, CSF3R, ZNF322, TIAM1, H4C16, TAAR6, BMP6, POU1F1, TMOD4, TERF1, OR4D11, MAT2B, ZP3, CSNK2B, ZNF16, GUCY2F, ZFP36L1, FAU, MAPKAP1, P3H2, MGAT1, NUMBL, IL36A, OR2G3, CDK18,
POLB, HAL, MAPK13, NR6A1, ECEL1, TSC1, TAS2R14, ARHGDIG, DDAH1, IL18, QRFPR, MED13L, ATF4, TWIST1, CTSC, RAB31, KAT8, MAP3K14, UBE2D1, DDX27, ARPC4, CLXN, SPARC, HTR1E, CTRL,
SOD1, BCAR3, CAP2, SAE1, SORBS1, PITX3, GAL3ST4, ZNF154, CD300C, QTRT2, TPK1, MICAL3, MELTF, ZNF83, MMP23B, GTPBP4, CLDN3, PLCZ1, PRSS55, RNF145
